# autism, susceptibility to, X-linked 1

Organism: Homo sapiens
Source: GenCC gene-disease validity submissions

Genes (1):
- NLGN3 (neuroligin 3): moderate (x-linked, Ambry Genetics); limited (unknown, Labcorp Genetics (formerly Invitae)) PMID:12669065 PMID:15152050; strong (x-linked, G2P) PMID:12669065

Identifier: MONDO:0010321
